# PMC2721971__F3

Organism: Homo sapiens
Source: Harmonizome dataset PFOCR Pathway Figure Associations 2024
Set type: pathway
Association: protein-pathway associations extracted from figures in published literature
Measurement: association by literature curation

EGFR-GEP100-Arf6-AMAP1 Signaling Pathway Specific to Breast Cancer Invasion and Metastasis† (Pathway Figure Optical Character Recognition, )

Genes (7):
CBL, PDK1, GRB2, ARF6, GAB1, EGFR, EGF

Study: PMC2721971
Link: https://pfocr.wikipathways.org/figures/PMC2721971__F3.html
